microRNA set: GO0008143 poly a rna binding
Species: Homo sapiens
Database: miEAA, miRWalk GO mature

microRNAs (47):
- hsa-miR-96-5p
- hsa-miR-18a-3p
- hsa-miR-98-5p
- hsa-miR-149-5p
- hsa-miR-193b-3p
- hsa-miR-181a-5p
- hsa-miR-92b-3p
- hsa-miR-10a-5p
- hsa-miR-339-5p
- hsa-miR-183-5p
- hsa-miR-148b-3p
- hsa-miR-615-3p
- hsa-miR-421
- hsa-miR-124-3p
- hsa-miR-15a-5p
- hsa-miR-186-5p
- hsa-miR-423-5p
- hsa-miR-342-5p
- hsa-miR-21-5p
- hsa-let-7a-5p
- hsa-miR-16-5p
- hsa-miR-505-5p
- hsa-miR-125b-5p
- hsa-miR-378a-5p
- hsa-miR-744-5p
- hsa-miR-1229-3p
- hsa-miR-10b-5p
- hsa-miR-26b-5p
- hsa-miR-629-3p
- hsa-miR-192-5p
- hsa-miR-33a-5p
- hsa-miR-423-3p
- hsa-miR-30c-5p
- hsa-miR-29a-3p
- hsa-miR-30a-5p
- hsa-miR-331-3p
- hsa-miR-877-3p
- hsa-let-7b-5p
- hsa-miR-99a-5p
- hsa-miR-335-5p
- hsa-miR-324-3p
- hsa-miR-215-5p
- hsa-miR-1295a
- hsa-miR-1260a
- hsa-miR-375-3p
- hsa-miR-99b-5p
- hsa-miR-130b-5p
